# Lupus nephritis

Organism: Homo sapiens
Source: Enrichr library Rare Diseases AutoRIF Gene Lists
Set type: genes associated with a disease
Resource: https://amp.pharm.mssm.edu/geneshot/

Genes (106):
ACE ACR APOL1 BAD BCR BTK C2 C3 C4A C4B C5 C9 CASP1 CASP3 CAST CCL2 CCL5 CCR2 CCR5 CD14 CD19 CD1D CD22 CD27 CD28
CD34 CD4 CD40 CD44 CD5 CD68 CD69 CD80 CD86 CGN CIC CR1 CRP CTLA4 CX3CL1 CXCL10 CXCL12 CXCL13 CXCR3 CXCR5 EGFR FAS FCGR2B FCGR3B FOXP3
GAN GPI HEBP1 HLA-DRB1 HMGB1 ICAM1 IL10 IL17C IL18 IL21 IL6 KIT LCN2 MAK MIP MLN MOK MPO MSC MTOR MYD88 NFE2L2 NLRP3 NOS2 NOS3
PCNA PDCD1 PKD2 PLN POLE PTGS2 PTS REN RHO RO60 SNRPF SNRPN SRC SSB STAT1 STAT3 STAT4 TEC TG TGFB1 TLR2 TLR3 TLR4 TLR7 TLR9
TNF TNFRSF12A TNFSF12 TNFSF13B TTPA VWF
